Organism: Homo sapiens
Source: ChIP-Atlas target genes
Method: ChIP-seq peaks within 1 kb of the transcription start site, averaged over public experiments; at most 1,000 genes are listed

Genes ranked by mean peak score (1000):
SCNM1 LYSMD1 MTRNR2L8 MTRNR2L2 CYBC1 ING4 SKIC2 NELFE UCKL1 ERCC1 TFPT PRPF31 CDK12 RPS19 PAXBP1 RMND1 DCPH1 JUND MYADM RPL27 MRPL24 LAMP1 SMG5 INTS9 HMBOX1
JOSD2 ANGEL1 CLTC GPR137 C19orf53 SPHK2 MTMR9 RPL18 EIF3E RTF2 VCPIP1 C8orf44-SGK3 NUDT18 CHMP4B BTRC WDR74 CD2BP2 SIRT6 TBL3 KMT2A ZBTB40 SLX1B SLX1A BOLA2B BOLA2
FEM1A ANKRD24 H4C15 H4C14 UBE2F ZNF226 CTU1 ZDHHC5 CDK11B VMAC NDUFA11 TSSC4 SSNA1 ANAPC2 KIF3B TAGLN2 PPP1R12C COPS7A TMEM222 CIAO3 BOLA2-SMG1P6 FBXW7 STK40 DNAJB2 GBA1
VPS4B GSPT1 CD55 ZNF335 MDM2 SF3B5 TRMT2A RANBP1 CHCHD5 MRPS14 PCM1 CDK11A TRABD NBN MRPL44 ZNF384 NTAN1 TMEM208 FBXL9P SNX16 CYB561A3 DDX23 TSR3 GNPTG SSR3
INKA2 DDX20 CCAR2 RAB4B PA2G4 MDM4 CCDC59 RGPD2 RGPD1 ZGPAT ARFRP1 ITFG2 SLC35F5 PHF23 MYBL1 NIBAN3 MAP2K3 CHD1L BIRC3 PPP6R1 CWC25 CDC50A ADPGK IBA57 ZNF331
SYMPK STX7 NFKBIA SLC25A32 DCAF13 ZNF302 RPS7 SMIM14 UQCC4 PRCC RCOR3 PTK2 CDKL3 IPPK TPR ODR4 NDUFS7 ZNF444 CHMP7 TOR1AIP1 GTF2H3 EIF2B1 NFX1 IL4I1 ZNF180
POLR2J3 MED26 BRWD1 CCNL1 FZR1 NUF2 POLI PURB CHMP5 BAG1 SEPTIN9 PRKAB2 NCBP2AS2 NCBP2 ATP5MC3 ZNF140 RCAN1 FBXO46 PGS1 CCDC174 RIMOC1 STX6 CCNI CCL3 SNRPB2
USP32 GGA1 KEAP1 ATR ERLIN2 C6orf89 SEC31A MAP1LC3B2 RFX1 NUDCD1 KMT2B DDX59 TRIB3 PPP1R11 ZC3H3 AP2S1 DIDO1 EIF3D LDLRAD4 DCLRE1B AP4B1 PPP5D1P CALM3 ZFYVE26 TBL1X
GZF1 HNRNPUL1 SEC14L1 ATAD2 U2AF2 DYNLT2 ERMARD CARS1 VTA1 NMBR PPP1R15B RFX3 KAT6A TBC1D22A SDE2 AURKAIP1 H4C8 TNRC6A ASPSCR1 CALM2 IQGAP2 ARF4 SCAF1 KMT5B GID8
LUC7L2 USP15 FBXL19 TMBIM4 PISD FAM227B DTWD1 ZC3H10 TMEM59 KLHL18 KIF9 USE1 PPP1R16A SSBP2 SSBP1 PGBD4 EMC7 RAPGEF6 DYNLT4 TOMM40 ALDOA UHRF2 PICALM LARS2 GABPB2
TMEM186 SLC39A13 FIZ1 BTBD19 UNK TMEM115 HMGB1 ZNF524 KLF2 RPL6 NUDCD3 ZNF408 ARHGAP1 ISY1-RAB43 ISY1 SPG21 DPY19L4 RNF19A ISG20 NME1-NME2 NME1 ACYP2 SNRPC IRGQ SMARCD2
RABEP2 ARHGAP9 TMEM229B RMDN1 TBC1D14 MYL12B CALR3 C19orf44 ZNF106 CREM PMM2 NKIRAS1 PSMD6 FAM228B VMA12 POLDIP2 EIF2D CHERP ILF3 GSK3A CRTC2 MRPL34 RPS20 CBLL1 SLC3A2
KDM3A TACC1 C1orf159 STX18 HNRNPA3 WASHC5 NSMCE2 ZNF576 PPME1 C2CD3 ARSG MEF2C MED15 SASS6 RPS16 GOLGA1 MICU2 CCNT1 ZNF333 RAD52 FOXA3 WBP1L CLPTM1L SCYL3 EIF1
EEF1A1 RPS26 NR3C1 COG3 AP1G1 C16orf54 RPS3A PPP4R3B STAU1 COA6 MSL2 PMVK SF3B6 YARS1 RALBP1 ARL4A MICOS13 HSD11B1L LNPEP STX16 DYNLRB2 ABCG1 VPS26C KLF4 RNPS1
WDPCP MDH1 UBA52 TRIAP1 SMG6 TSSK6 NDUFA13 DAZAP1 TRIM37 CCL4L2 UBE3B RNF139 SRSF10 PHF12 ZNF225 SNRPB UCHL5 RO60 PFKM SLC44A2 XPOT ZBTB37 COX7C IFT88 OSCAR
NDUFA3 HSPE1-MOB4 HSPE1 HSPD1 SKIL CHAMP1 DNAJB12 OPA1 PES1 H4C3 BIRC2 SENP1 KRTAP16-1 INTS4 RPL5 PABPC1 SF1 RAB1A ANKRD40 RIN1 TPD52L2 ZBTB4 POLR2A SRCAP LOC730183
STRADA KMT5C ODAD1 AP1M1 NCF1 GTF2IRD2B NUP214 INTS5 HDAC9 LSM5 ZNF518A TNFAIP3 IFRD1 UBE2D3 COX16 NPAS4 HSPA9 RRM2B VIRMA EIF1AD BANF1 RPL32 CRYBB2 HEXIM2 TOP3A
SMCR8 EED DENND4B SRSF7 RAD50 CCL4 ERCC5 CFAP410 SAMD1 ZNF350 NDE1 TTC21A GORASP1 ZFP62 PHB2 ORC4 MBD5 SSU72 RIC8B BRPF1 SMUG1 C15orf62 FKBP5 ARHGEF18 FBXW2
ZNF787 TOB1 MCM7 AP4M1 FBXO38 IFRD2 AHCYL2 SRFBP1 HEXA SNRPD3 GUCD1 PUM1 TRIP4 MTF2 ZC3H6 HPS5 GTF2H1 ANKMY1 ALG10B BLOC1S5 SYNCRIP SNRPE ECT2 DDX49 COPE
EIF2S1 ATP6V1D MARS1 TRIB1 FMC1-LUC7L2 FMC1 MOB4 USP36 TSN TNFAIP1 POLR2M IFT20 PCBP2 DDX18 RB1 STYXL1 BORCS5 KLHL27 UBAP2L LTAP1 RFXANK BORCS8 SRSF1 H4C12 TPRKB
DDIT3 ZNF101 FAM120B SNRNP70 USF1 CCDC77 ITGB3BP H2BC4 EFCAB7 ICAM1 DDX5 EFHB DUSP28 TMEM127 PTPN11 TYROBP ZNF165 NCOA3 XPC LSM3 ACTN4 TM9SF1 TREM1 TIMM13 RAB5A
PDCD6 RPS6KB2 POLE3 C9orf43 VPS33A USP16 STAT3 BFSP1 POLDIP3 RCE1 UNC13D NFE2L2 GRPEL2 RNF149 ZFPL1 CDCA5 SZRD1 SLC35E1 RIPK1 UBE2Q1 USPL1 INO80D SRSF2 MFSD11 HIKESHI
HTRA2 TMTC3 DHDDS CEP290 RAPGEF2 TATDN1 NDUFB9 PLSCR1 DRC8 CFAP20 E2F4 CIAO1 CCDC90B EXOSC4 MON1B PNKD KDM5A ZNF473 VRK3 RPS14 POLR3F DZANK1 INVS ERP44 TRMT6
POFUT2 MCM8 ITGB1 SERP1 EIF2A DARS2 CENPL ZKSCAN2 TTC14 MED23 KLHL20 SESN2 LMNA KLF3 UBE2B WASHC2C ESCO1 ZNF235 ACBD5 SLC30A6 DCP1A CFAP298-TCP10L CFAP298 YTHDF2 WASHC2A
SCRIB SLBP GATB GABPB1 EIF2S2 CSRNP1 FRG1 GTF2E2 H2AC6 GTPBP2 MYL12A BOD1L1 SAP30BP RECQL5 MRPS23 CCNT2 SECISBP2 IFT70B STK32C LRRC27 KLHL12 AMD1 NOC4L DDX51 EPC1
CASC3 VPS16 PCED1A SMG7 ELF1 CYP4V2 MAN2C1 CSTF2T CALCOCO1 NR4A1 NOP14 MVB12A GRK4 RBM34 ATP5MJ PRKCSH NRAS ODAD3 ACTR3 AAMP TBPL1 PSMD3 SMARCA4 TUBD1 RPS6KB1
PLEC RBBP5 SOD2 ULK4 PSMD8 TMBIM1 ARID3B MGAT1 CD72 ZNF865 ARHGAP24 SMIM15 EMSY B3GALNT2 NSUN6 SDHAF2 CPSF7 UPF2 RCOR1 SLC60A2 SLC35A5 ATG3 NR1D2 SNX17 EIF2B4
C2orf42 ZNF76 KBTBD6 GMFB ZC3H18 SF3A3 AKAP1 CNPPD1 ZNF846 ZZZ3 SERPINI1 PDCD10 EFHC1 TFB2M CNST OSER1 TMEM18 MAD2L1BP SMN2 SMN1 SIRT2 NFKBIB UBE2I BANP NDUFS3
KBTBD4 PCOTH MIPEP TRMO GBE1 SF3B2 DPP9 GEMIN7 FBXO31 TSC1 RFC2 CYREN HAX1 ABT1 CGGBP1 CLPTM1 CSK KMT2D BRIX1 ZC3H4 MAPKAPK5 USP4 MS4A7 STAT1 SLC9A8
THUMPD3 SIRT4 ZNF317 SUGP1 MAU2 PLD3 KAT5 SLC25A45 ZBTB45 CTDP1 RGL1 HIBCH PUM3 CLP1 CCM2 FNTA ZNF668 TNFSF15 NFXL1 TLN1 CREB3 PPP4R3A SMPD2 PPIL6 PHIP
DR1 SMPD1 TOLLIP SART1 TAF12 AKIRIN2 UBALD2 CMSS1 STK4 ANKRD17 PLEKHA1 ARMC5 STAT6 ATP2C1 RABGAP1L HSPA1B OARD1 NFYA TM2D1 KANSL1L N4BP2 INTS1 CRADD ATAD2B HNRNPA2B1
RAPH1 ACOX3 NADK CNPY3 OXNAD1 HNRNPL DPH3 RAD23A SBNO2 CYCS ARPC5 FRA10AC1 SHOC2 ATP6V0D1 THAP12 GVQW3 ERCC6L2 CMTR2 JMJD1C EIF3F MIA3 RASGRF1 S100PBP B4GALT7 PIKFYVE
RPL37 PEX3 EIF4ENIF1 ADAT2 GTF2H4 THAP1 DHPS PPP1R12B ZNF286A MAP1LC3B RPS3 ZSWIM9 PDAP1 LIG1 BUD31 APPBP2 COPS7B PRDM10 VIPAS39 AHSA1 SNX1 CCZ1B SAFB2 SAFB YTHDC1
HNRNPF PHF7 BAP1 GLYCTK MED31 EARS2 C17orf100 ATF3 AP2M1 FASTKD4 PMFBP1 TARS3 HSPA8 ACTR2 FAM156A TM9SF4 TGIF1 PCMT1 NCLN DCAF1 SYK SIRAL2 FGFR1OP2 SLX4 SEC22B
S100A13 CHTOP GFI1B DDX42 CCDC47 BMS1 UTP3 DESI2 MAPK1IP1L NFKBIZ AVPI1 SLC7A11 UBC KRI1 HUS1 FAM168A WIZ POLG MMAA UBL7 HNRNPD ENDOV RBL1 INO80C CYP1B1
MZF1 CIPC ARL5B NAMPT MRPL48 CSNK1G2 GARS1 DUS3L GREB1 CLEC16A SMAD5 NDRG1 STX4 TRAPPC3 TLR4 ZNF70 ZNF557 ZNF383 ZDHHC6 VTI1A DYNC2I2 SPATA33 PSMD9 HPD SYT5
NUP107 ANKRD13D CSNK1A1 CDC25C CYB5R4 POLRMT S100A2 CDK5RAP2 ALOX5AP RPS15 TRMT61B UBFD1 BOD1 PPCDC LOC100289561 KCTD11 SLC1A5 OCIAD1 TIPRL RNF32 RGS3 PPIL4 DEDD RPLP2 TAF1B
NFYC ADORA2A SPAG9 EIF4A2 DYNC2I1 H4C11 GSN CHD1 SKP2 LMBRD2 LIMS1 KYAT1 EHD1 ZMPSTE24 STK25 MMUT CENPQ FUS PEA15 IRF2 AATF SH3BGR LRRC37A3 METTL25B ISG20L2
DYNLL1 CD28 UBQLN4 LAMTOR2 SPRTN LPXN EXOC8 SYF2 ZNF721 ZNF224 PIGG ZBED4 SRRT ZBTB2 KRR1 SLC33A1 NOL10 FAM53C ELK4 NAT10 COX20 OTULIN KCNN3 ARHGEF1 EIF1B
BSG ZNF398 C1orf74 ZC3H15 SELENOH LAMTOR3 ATXN2 RNASEH1 SPA17 SIAE EXOC5 DAPP1 AP5M1 DENND2D PRDM15 PEX2 DENND2C PDLIM2 GHITM MRPS18C HELQ ZFYVE1 SPNS1 PTPN1 ZCCHC4

Factor: CREBBP (CREB binding lysine acetyltransferase)
